Ctenomys tucumanus: curated Gene Ontology annotations
Source: UniProt-GOA
Evidence codes: ISS sequence or structural similarity

mitochondrial inner membrane (cellular component, GO:0005743)
- MT-CYB (Cytochrome b): located in, ISS
